Organism: Homo sapiens
Source: Rat Genome Database disease ontology annotations
Evidence codes: IAGP association of genotype and phenotype

Genes annotated directly (1):
- GDF5 (growth differentiation factor 5): IAGP from OMIM

Disease: proximal symphalangism 2
A proximal symphalangism that is characterized by absence of the cuboid bone and lack of shortness of the first and fifth metacarpal bones, and the presence of distal interphalangeal joint fusions and flat feet and that has material basis in heterozygous mutation in the GDF5 gene on chromosome 20q11.
Identifier: DOID:0080788
Synonyms: proximal symphalangism, 1B; SYM1B
Parent terms: is a proximal symphalangism
